chloride ion binding
Homo sapiens, Gene Ontology annotations

Binding to a chloride ion (Cl-).

Identifier: GO:0031404
Synonyms: chloride binding; Cl- ion binding
Parent terms: is a anion binding
Aspect: molecular function
Evidence codes: IDA direct assay; IEA electronic annotation

Genes annotated directly (14):
- ACE (angiotensin I converting enzyme): enables, IDA PMID:11432860; IDA PMID:12540854
- AMY1A (amylase alpha 1A): enables, IDA PMID:12527308; IDA PMID:15299664; IEA
- AMY1B (amylase alpha 1B): enables, IDA PMID:12527308; IDA PMID:15299664; IEA
- AMY1C (amylase alpha 1C): enables, IDA PMID:12527308; IDA PMID:15299664; IEA
- AMY2A (amylase alpha 2A): enables, IDA PMID:10769135; IEA
- AMY2B (amylase alpha 2B): enables, IEA
- CTSC (cathepsin C): enables, IEA
- LCN1 (lipocalin 1): enables, IDA PMID:15489503
- NLGN4X (neuroligin 4 X-linked): enables, IDA PMID:18093521
- NPR3 (natriuretic peptide receptor 3): enables, IDA PMID:16870210
- NQO2 (N-ribosyldihydronicotinamide:quinone dehydrogenase 2): enables, IDA PMID:18254726
- NUDT16 (nudix hydrolase 16): enables, IDA PMID:29483298
- TDG (thymine DNA glycosylase): enables, IDA PMID:15959518
- WNK4 (WNK lysine deficient protein kinase 4): enables, IEA
